PRSS22 (Homo sapiens): relations recorded in curated interaction databases

PRSS22 interacts with CTPS2 (BioGRID) [PMID 33961781]; DDX19B (BioGRID) [PMID 33961781]; GALNT1 (BioGRID) [PMID 33961781]; GPR107 (BioGRID) [PMID 33961781]; HSPA13 (BioGRID) [PMID 33961781]; LRRC1 (BioGRID) [PMID 33961781]; PCDH1 (BioGRID) [PMID 33961781]; PPM1A (IntAct/BioGRID) [PMID 26186194, 28514442, 33961781]; SLFN5 (BioGRID) [PMID 33961781]; SORL1 (BioGRID) [PMID 33961781]; SSUH2 (BioGRID) [PMID 33961781]; TCP11L1 (BioGRID) [PMID 33961781]; TUBA1A (BioGRID) [PMID 33961781]; XIAP (BioGRID) [PMID 26186194].